# regulation of eating behavior

Organism: Canis lupus familiaris
Source: Gene Ontology annotations
Aspect: biological process
Evidence codes: IEA electronic annotation

Any process that modulates the frequency, rate or extent of eating behavior.

Genes annotated directly (1):
- GNAI1 (G protein subunit alpha i1): involved in, IEA

Further genes annotated to more specific terms (3):
PYY NPY2R OPN3

Identifier: GO:1903998
Synonyms: regulation of eating behaviour
Parent terms: is a regulation of feeding behavior
Regulates: regulates eating behavior
Child terms with annotated genes: negative regulation of eating behavior (2); positive regulation of eating behavior (1)
